Organism: Homo sapiens
Source: Enrichr library Rare Diseases GeneRIF ARCHS4 Predictions
Set type: genes associated with a disease
Resource: https://www.ncbi.nlm.nih.gov/gene/about-generif

Genes (200):
ADGRE2, CYBA, TNFRSF1B, TBXAS1, TCIRG1, PIK3R5, STXBP2, CASP1, EHD1, SQOR, CD4, NFKB1, NFKBIE, PLCB2, HLA-DRB1, CD274, MYD88, RPS6KA1, C3AR1, APOL3, TNIP1, AP5B1, TRIM25, NFKB2, PTAFR,
RHOG, OGFR, MAN2B1, GNAI2, THEMIS2, CASP5, CSF1R, HCLS1, PARP12, LCP2, FGR, TNFAIP2, TOM1, NCF2, ITGAX, HLA-B, AQP9, ZC3H12A, GPSM3, IFNGR2, CCRL2, MYO9B, PARVG, HLA-A, OSCAR,
PARP14, LCP1, RIN3, TAP1, PSAP, IL6R, OAS2, WAS, SIRPA, NCF4, LILRB2, ADAM8, DOCK2, ADORA2A, FCGRT, CORO1A, LILRA6, NCF1B, PRKCD, LITAF, CD14, PPM1M, HK3, CLEC7A, C5AR1,
OAS1, LRRC25, LILRB1, SLC43A2, CTSZ, RELB, NCKAP1L, LSP1, LAPTM5, SPI1, LILRB4, PARP10, TYROBP, VASP, PLAUR, LGALS9, CEBPB, UNC93B1, NADK, FMNL1, SECTM1, STK40, ARAP1, PILRA, MX2,
APOBR, EMILIN2, AIF1, MYO1F, MPEG1, EPSTI1, VAV1, STAT6, CLEC4E, GMIP, AOAH, CCR1, RASSF5, PTPN6, ARHGAP45, MOB3C, HLA-DPB1, CD40, TLR8, CTSS, ACSL1, DHX58, HCK, GRN, GPR84,
IRF9, CYBB, LILRA3, PLEKHO1, TRAF1, GPR132, TLR2, TFEB, IFI30, CTSH, CCR5, ADA2, GBP2, IRF7, FERMT3, TLR4, NLRC5, TMEM127, SMAP2, TYMP, AMPD3, MGAT1, TNFRSF14, ALOX5, NCF1C,
EHBP1L1, NINJ1, PLEKHO2, STX11, PIK3AP1, WIPF1, CYTH1, ARRB2, ICAM1, ARHGAP30, IRF5, EFHD2, LILRB3, CSK, SIGLEC1, FCER1G, HELZ2, TGFB1, IL10RA, SIGLEC9, SBNO2, CD68, NPL, IRF1, IL17RA,
PPP1R18, SLC15A3, CSF2RB, DOK3, NFAM1, ELF4, HLA-DMB, CFP, ARHGAP27, NCF1, RNF19B, SH3BP1, HLA-E, VSIR, ADGRE5, CD86, MSC, SLAMF7, CYTH4, CD53, NOD2, LYN, MYO1G, PLEK, BCL3

Gene list: Mycobacterium Avium Complex
